Organism: Homo sapiens
Source: Enrichr library Rare Diseases AutoRIF Gene Lists
Set type: genes associated with a disease
Resource: https://amp.pharm.mssm.edu/geneshot/

Genes (100):
- ACR (acrosin)
- APOE (apolipoprotein E)
- APP (amyloid beta precursor protein)
- BACE1 (beta-secretase 1)
- BACE2 (beta-secretase 2)
- BAD (BCL2 associated agonist of cell death)
- BAX (BCL2 associated X, apoptosis regulator)
- BTNL2 (butyrophilin like 2)
- C3 (complement C3)
- C9orf72 (C9orf72-SMCR8 complex subunit)
- CA2 (carbonic anhydrase 2)
- CAPN3 (calpain 3)
- CASP3 (caspase 3)
- CCL2 (C-C motif chemokine ligand 2)
- CCL3 (C-C motif chemokine ligand 3)
- CCL4 (C-C motif chemokine ligand 4)
- CCR2 (C-C motif chemokine receptor 2)
- CCR5 (C-C motif chemokine receptor 5)
- CD2 (CD2 molecule)
- CD274 (CD274 molecule)
- CD28 (CD28 molecule)
- CD34 (CD34 molecule)
- CD4 (CD4 molecule)
- CD68 (CD68 molecule)
- CD80 (CD80 molecule)
- CD86 (CD86 molecule)
- CDK5 (cyclin dependent kinase 5)
- CHD4 (chromodomain helicase DNA binding protein 4)
- CNBP (CCHC-type zinc finger nucleic acid binding protein)
- CPM (carboxypeptidase M)
- CRP (C-reactive protein)
- CXCL10 (C-X-C motif chemokine ligand 10)
- CXCL11 (C-X-C motif chemokine ligand 11)
- CXCL12 (C-X-C motif chemokine ligand 12)
- CXCL9 (C-X-C motif chemokine ligand 9)
- CXCR3 (C-X-C motif chemokine receptor 3)
- DAG1 (dystroglycan 1)
- DMD (dystrophin)
- DNAJB6 (DnaJ heat shock protein family (Hsp40) member B6)
- DR1 (down-regulator of transcription 1)
- EXOSC10 (exosome component 10)
- FAS (Fas cell surface death receptor)
- FASLG (Fas ligand)
- FOXO3 (forkhead box O3)
- FOXP3 (forkhead box P3)
- FUS (FUS DNA/RNA binding protein)
- FYCO1 (FYVE and coiled-coil domain autophagy adaptor 1)
- GNE (glucosamine (UDP-N-acetyl)-2-epimerase/N-acetylmannosamine kinase)
- GSK3B (glycogen synthase kinase 3 beta)
- HLA-A (major histocompatibility complex, class I, A)
- HLA-B (major histocompatibility complex, class I, B)
- HLA-DRB1 (major histocompatibility complex, class II, DR beta 1)
- HLA-DRB3 (major histocompatibility complex, class II, DR beta 3)
- HMGB1 (high mobility group box 1)
- HMGCR (3-hydroxy-3-methylglutaryl-CoA reductase)
- HNRNPA1 (heterogeneous nuclear ribonucleoprotein A1)
- HNRNPA2B1 (heterogeneous nuclear ribonucleoprotein A2/B1)
- HP (haptoglobin)
- ICAM1 (intercellular adhesion molecule 1)
- ICOS (inducible T cell costimulator)
- ICOSLG (inducible T cell costimulator ligand)
- IFIH1 (interferon induced with helicase C domain 1)
- IL10 (interleukin 10)
- IL17C (interleukin 17C)
- IL6 (interleukin 6)
- KY (kyphoscoliosis peptidase)
- LAMP2 (lysosome associated membrane protein 2)
- LMNA (lamin A/C)
- MAG (myelin associated glycoprotein)
- MAPT (microtubule associated protein tau)
- MIP (major intrinsic protein of lens fiber)
- MSC (musculin)
- MSTN (myostatin)
- MTM1 (myotubularin 1)
- MTOR (mechanistic target of rapamycin kinase)
- MYOT (myotilin)
- NF1 (neurofibromin 1)
- NOS1 (nitric oxide synthase 1)
- NOS2 (nitric oxide synthase 2)
- NPLOC4 (NPL4 homolog, ubiquitin recognition factor)
- NT5C1A (5'-nucleotidase, cytosolic IA)
- PAX7 (paired box 7)
- PMS1 (PMS1 homolog 1, mismatch repair system component)
- PRKN (parkin RBR E3 ubiquitin protein ligase)
- PTPN22 (protein tyrosine phosphatase non-receptor type 22)
- RELA (RELA proto-oncogene, NF-kB subunit)
- RHO (rhodopsin)
- SOD1 (superoxide dismutase 1)
- SQSTM1 (sequestosome 1)
- TARDBP (TAR DNA binding protein)
- TG (thyroglobulin)
- TGFB1 (transforming growth factor beta 1)
- TLR3 (toll like receptor 3)
- TNF (tumor necrosis factor)
- TNFRSF11A (TNF receptor superfamily member 11a)
- TOMM40 (translocase of outer mitochondrial membrane 40)
- TTN (titin)
- UBB (ubiquitin B)
- UFD1 (ubiquitin recognition factor in ER associated degradation 1)
- VCP (valosin containing protein)

Set: Inclusion body myositis
